itgav
Homo sapiens, Harmonizome dataset GeneRIF Biological Term Annotations

integrin, alpha V. This gene encodes a protein that is a member of the integrin superfamily. Integrins are heterodimeric integral membrane proteins composed of an alpha chain and a beta chain. This protein undergoes post-translational cleavage to yield disulfide-linked heavy and light chains that combine with multiple integrin beta chains to form different integrins. This protein has been shown to heterodimerize with beta 1, beta 3, beta 5, beta 6, and beta 8; the heterodimer of alpha v and beta 3 is the Vitronectin receptor. This protein interacts with several extracellular matrix proteins to mediate cell adhesion and may play a role in cell migration. It is proposed that this protein may regulate angiogenesis and cancer progression. Alternative splicing results in multiple transcript variants that encode different protein isoforms. Note that the integrin alpha 5 and integrin alpha V chains are produced by distinct genes. [provided by RefSeq, Jan 2015] (NCBI Entrez Gene Database, 3685)

Set type: biological term
Association: gene-biological term associations from literature-supported statements describing functions of genes
Measurement: association by literature curation

Genes (2):
RUNX1, ITGAV
